# PMC7688965-41467 2020 19783 MOESM6 ESM.xlsx-HEK Proteasome-Unnamed 20 EPHA3

Organism: Homo sapiens
Source: Enrichr library Rummagene kinases
Set type: gene sets mined from supplementary tables of open-access papers
Resource: https://rummagene.com/

Genes (36):
- ATP1A3 (ATPase Na+/K+ transporting subunit alpha 3)
- BAG6 (BAG cochaperone 6)
- CALM1 (calmodulin 1)
- CSNK2A1 (casein kinase 2 alpha 1)
- CSNK2A3 (casein kinase 2 alpha 3)
- DDX3Y (DEAD-box helicase 3 Y-linked)
- ECPAS (Ecm29 proteasome adaptor and scaffold)
- EIF1AX (eukaryotic translation initiation factor 1A X-linked)
- EIF1AY (eukaryotic translation initiation factor 1A Y-linked)
- EIF2S3 (eukaryotic translation initiation factor 2 subunit gamma)
- EIF2S3B (eukaryotic translation initiation factor 2 subunit gamma B)
- EIF3C (eukaryotic translation initiation factor 3 subunit C)
- EIF3CL (eukaryotic translation initiation factor 3 subunit C like)
- EIF5A (eukaryotic translation initiation factor 5A)
- EIF5AL1 (eukaryotic translation initiation factor 5A like 1)
- GLUD1 (glutamate dehydrogenase 1)
- GLUD2 (glutamate dehydrogenase 2)
- GNB2 (G protein subunit beta 2)
- H2AC12 (H2A clustered histone 12)
- HNRNPA1 (heterogeneous nuclear ribonucleoprotein A1)
- HNRNPA1L2 (heterogeneous nuclear ribonucleoprotein A1 like 2)
- HNRNPA1L3 (heterogeneous nuclear ribonucleoprotein A1 like 3)
- HSPA1A (heat shock protein family A (Hsp70) member 1A)
- MYL12A (myosin light chain 12A)
- MYL12B (myosin light chain 12B)
- RAB11B (RAB11B, member RAS oncogene family)
- RANBP2 (RAN binding protein 2)
- RBM4B (RNA binding motif protein 4B)
- RBMX (RNA binding motif protein X-linked)
- RHOC (ras homolog family member C)
- RPL10L (ribosomal protein L10 like)
- SET (SET nuclear proto-oncogene)
- SETSIP (SET like protein)
- SNRPB (small nuclear ribonucleoprotein polypeptides B and B1)
- TUBA4A (tubulin alpha 4a)
- UBB (ubiquitin B)

Study: PMC7688965
